Uterus Atrophy MP:0004894
Mus musculus, Enrichr library MGI Mammalian Phenotype Level 4 2024

Set type: genes associated with a phenotype
Resource: http://www.informatics.jax.org/

Genes (9):
- Apc (APC, WNT signaling pathway regulator)
- Cdk2 (cyclin dependent kinase 2)
- Cdkn1c (cyclin dependent kinase inhibitor 1C)
- Cyp7b1 (cytochrome P450, family 7, subfamily b, polypeptide 1)
- Fshr (follicle stimulating hormone receptor)
- Kl (klotho)
- Lhx9 (LIM homeobox protein 9)
- Npc1 (NPC intracellular cholesterol transporter 1)
- Prokr2 (prokineticin receptor 2)
